Organism: Saccharomyces cerevisiae S288C
Source: Gene Ontology annotations
Aspect: biological process
Evidence codes: IEA electronic annotation

Genes annotated directly (2):
- PET8 (Pet8p): involved in, IEA
- SAM3 (bifunctional polyamine/amino acid permease SAM3): involved in, IEA

GO term: S-adenosyl-L-methionine transmembrane transport
The directed movement of S-adenosyl-L-methionine across a membrane.
Identifier: GO:1901962
Synonyms: S-adenosylmethionine transmembrane transport; SAM transmembrane transport
Parent terms: is a S-adenosyl-L-methionine transport; is a transmembrane transport
